Organism: Homo sapiens
Source: DisGeNET, all sources
Class: Finding

Score 0.3 or more (4):
- EPB41 (erythrocyte membrane protein band 4.1)
- SLC4A1 (solute carrier family 4 member 1 (Diego blood group))
- SPTB (spectrin beta, erythrocytic)
- EPB42 (erythrocyte membrane protein band 4.2)

Score 0.1 to 0.3 (8):
ACSL4 GATA1 GYPC SPTA1 AMMECR1 KCNE5 TRNT1 NHLRC2

Disease: Elliptocytosis found
UMLS: C0427480
